Gene set: increased skeletal tumor incidence
Species: Mus musculus (genes given as human orthologs)
Database: Harmonizome dataset MPO Gene-Phenotype Associations
Description: greater than the expected number of neoplasms in the skeletal tissue, usually in the form of a distinct mass, in a specific population in a given time period (Mammalian Phenotype Ontology, MP_0010280)
Link: http://www.informatics.jax.org/searches/Phat.cgi?id=MP:0010280
Set type: phenotype
Association: gene-phenotype associations from phenotyping studies of knockout mice
Measurement: association by various assays depending on phenotype

Genes (12):
- ACVR1 (activin A receptor type 1)
- WIF1 (Wnt inhibitory factor 1)
- SAV1 (salvador family WW domain containing protein 1)
- NF2 (NF2, moesin-ezrin-radixin like (MERLIN) tumor suppressor)
- MAD1L1 (mitotic arrest deficient 1 like 1)
- MSH2 (mutS homolog 2)
- PRDX1 (peroxiredoxin 1)
- EXT1 (exostosin glycosyltransferase 1)
- TP53 (tumor protein p53)
- CDKN2A (cyclin dependent kinase inhibitor 2A)
- WWOX (WW domain containing oxidoreductase)
- PRKAR1A (protein kinase cAMP-dependent type I regulatory subunit alpha)
